GO term: dopamine biosynthetic process
Species: Caenorhabditis elegans
Database: Gene Ontology annotations
Description: The chemical reactions and pathways resulting in the formation of dopamine, a catecholamine neurotransmitter and a metabolic precursor of noradrenaline and adrenaline.
Identifier: GO:0042416
Synonyms: dopamine anabolism; dopamine biosynthesis; dopamine formation; dopamine synthesis
Parent terms: is a dopamine metabolic process; is a catecholamine biosynthetic process
Child terms with annotated genes: dopamine biosynthetic process from tyrosine (3)
Aspect: biological process
Evidence codes: IBA biological aspect of ancestor; IDA direct assay; IEA electronic annotation

Genes annotated directly (3):
- cat-2 (Biopterin-dependent aromatic amino acid hydroxylase family profile domain-containing protein;Tyrosine 3-monooxygenase): involved in, IDA PMID:21087208; IEA
- hdl-1 (putative aromatic-L-amino-acid decarboxylase): involved in, IEA
- pah-1 (Phenylalanine-4-hydroxylase): involved in, IBA

Further genes annotated to more specific terms (2):
- cat-4 (GTP cyclohydrolase 1)
- bas-1 (Aromatic-L-amino-acid decarboxylase)
